Organism: Mus musculus
Source: Gene Ontology annotations
Aspect: biological process
Evidence codes: IEA electronic annotation; IGI genetic interaction

Genes annotated directly (2):
- Ube2v1 (ubiquitin-conjugating enzyme E2 variant 1): acts upstream of or within, IGI with SGD:S000003055 PMID:11406273 | involved in, IEA
- Ube2v2 (ubiquitin-conjugating enzyme E2 variant 2): acts upstream of or within, IGI with SGD:S000003055 PMID:11406273 | involved in, IEA

GO term: error-free postreplication DNA repair
The conversion of DNA-damage induced single-stranded gaps into large molecular weight DNA via processes such as template switching, which does not remove the replication-blocking lesions but does not increase the endogenous mutation rate.
Identifier: GO:0042275
Synonyms: error-free PRR
Parent terms: is a DNA damage tolerance
